Relations of Homo sapiens CXADR in MSigDB transcription factor motif sets, through Pathway Commons

CXADR has its expression controlled by E4F1; ETS2; FOXD3; FOXN1; POU2F1; POU3F1; POU3F2; SMAD4; STAT5A; STAT6; TCF3; YY1.